Organism: Homo sapiens
Source: miEAA, NPInter mature

microRNAs (39):
hsa-miR-3152-3p, hsa-miR-3155a, hsa-miR-24-2-5p, hsa-miR-125a-3p, hsa-miR-302c-3p, hsa-miR-30d-3p, hsa-miR-26b-3p, hsa-miR-1297, hsa-miR-496, hsa-miR-3182, hsa-miR-4276, hsa-miR-1257, hsa-miR-15b-3p, hsa-miR-3185, hsa-miR-330-3p, hsa-miR-298, hsa-miR-16-1-3p, hsa-miR-1305, hsa-miR-513c-5p, hsa-miR-3145-3p, hsa-miR-498-5p, hsa-miR-1253, hsa-miR-484, hsa-miR-3188, hsa-miR-30e-3p,
hsa-miR-4316, hsa-miR-544a, hsa-miR-545-3p, hsa-miR-573, hsa-miR-921, hsa-miR-485-3p, hsa-miR-205-3p, hsa-miR-1294, hsa-miR-26a-2-3p, hsa-miR-579-3p, hsa-miR-3153, hsa-miR-138-2-3p, hsa-miR-568, hsa-miR-548p

microRNA set: STRADB
